Transcription factor: PRRX2 (paired related homeobox 2)
Species: Homo sapiens
Database: ChEA3 tissue library, colon
Content: genes co-expressed with the factor in samples of this tissue

Co-expressed genes (300):
GBX2, SYPL2, LGALS1, LCE2A, LPAR3, LYPD1, PSG5, FZD2, PLAT, KRTAP2-1, CD44, ADAMTS19, F3, CD248, WNT5B, BMERB1, ITGA8, PAMR1, PCDH18, NSG1, LRRC15, COL12A1, RGS20, RP11-100G15.7, PLPP4,
COL1A1, STMN1P2, GLT8D2, BDNF, WFDC1, COL1A2, GPR176, HBBP1, ADAMTS5, AHRR, LCE2C, HIGD1AP11, COLEC10, MGARP, FOXL1, KLHL29, AC004129.7, LOXL2, FAM20C, TBX2, LCE2B, ZNF469, FSTL1, AC108463.2, KRTAP4-12,
PCSK6, LCE4A, SYDE1, LOC102723475, MRC2, RTL3, P3H2, KRTAP1-5, BDKRB1, NETO1, GPX8, SLC14A1, KRT34, PITX1, ECM1, MRAS, SIX1, CHAC1, EFEMP2, CTD-2228K2.1, KRTAP17-1, PDCD1LG2, LHFPL6, STC2, PLAU,
TOX2, IKBIP, TFAP2A, GLI2, GPC1, TMEM158, TPBG, TSPAN4, SPARC, ANTXR1, PDCL2P2, CDR2L, VAT1L, CAV2, TMEM119, KIRREL1, ADAM19, TWSG1, TCF21, PPME1, GLIS2, LBH, IGFBP7, RIPOR3, SPOCD1,
ANXA5, SYNGR1, COL11A1, PRAF2, RECK, OSMR, OLFML1, POPDC3, ABCC1, C1orf198, B3GNT9, ALPK2, KCNH1, AC006960.5, TNFRSF12A, RP11-736N17.9, ICAM5, OR7E47P, TP53I11, SLC27A6, FIBIN, VASN, SCN3A, CHRM2, TPM2,
KISS1, INMT, VKORC1, SPRY4, SLC16A3, RP11-989E6.13, COPZ2, SLC25A1P1, PTGER1, COL6A1, HS3ST3A1, STK32B, ADAMTS12, SCARF2, RTL8C, P3H3, EVA1B, MEIS3, GFRA1, CAV1, ADAMTS7, FJX1, BEX3, UCN2, RP11-521C10.1,
GNAI1, WWC2, SLC41A1, ABCC4, NAT14, OXTR, ITGB5, FSCN1, SYT15, PFKP, LOXL3, EVA1A, B4GALNT1, DRAM1, SH2D5, FSTL3, FOSL1, ARSI, TMTC1, GGN, LRRC17, LPAR1, RP11-298A10.2, ELFN2, KIFC3,
FOXF1, CDC42EP1, USP46, FGFR1, HSPA2, CORO2B, SLC39A13, ERFE, MMP2, NBPF3, ECEL1P2, ARMC9, PDGFC, C2CD2, NCKAP5, NLGN2, ACVR1, SPATA9, SHISA4, AC112497.1, ST3GAL5, TUBB6, KCNF1, NKX2-8, CHN1,
RUSC2, DBN1, SPINDOC, CTA-253N17.1, COL4A6, TMEM130, COL5A1, PLOD1, PALM2AKAP2, RPL23AP84, SOX12, TMEM132A, LRRC3, RAC3, PDE1C, WNT16, BACE1, EHD2, DUSP7, GCLM, ESPNL, ANKRD63, PPRC1, CALU, RDH10,
MICB, ADAMTS1, ANGPT1, WNT5A, NTF3, CTB-60B18.22, NR2F1, SRM, DUSP14, DKK3, TRAM1, DEGS1, GDF6, TM2D2, CTC-260E6.2, H2BW2, BCL9L, ANKRD52, LZTS2, CSGALNACT2, CILP2, SHISA8, SAMD14, SRRM3, MAGEB2,
NACC1, GPR63, CRLF1, B3GALNT1, CLEC11A, MMP17, TAF9P3, CTU2, CBLN2, TYMS, TMEM240, FBXL16, NUMBL, ISYNA1, GABRD, KCNH3, KCNG2, NPW, SLC16A6, RTL8B, MYOZ1, DIRAS1, KLHL17, ACKR3, PERM1,
HBE1, SSH1, CERCAM, KLC2, RP1-85D24.1, GAMT, RP11-697E2.7, PRNP, GTSF1, SHCBP1, GPAT2, MAGEA2, ALCAM, RP11-585F1.6, STEAP3, PLEKHN1, COL4A5, CPZ, MFGE8, CHPF, HEG1, KB-1027C11.4, AP000351.3, TSLIG3A, TRAM2
